B cells, Limb muscle
Mus musculus, singleCellBase

Papers: Single-cell transcriptomics of 20 Mouse organs creates a Tabula Muris
Tissue: Limb muscle

Markers, PMID 30283141 (1):
Cd19
